regulation of ceramide biosynthetic process
Canis lupus familiaris, Gene Ontology annotations

Any process that modulates the frequency, rate or extent of a ceramide biosynthetic process.

Identifier: GO:2000303
Synonyms: regulation of ceramide anabolism; regulation of ceramide biosynthesis; regulation of ceramide formation; regulation of ceramide synthesis
Parent terms: is a regulation of sphingolipid biosynthetic process
Regulates: regulates ceramide biosynthetic process
Child terms with annotated genes: regulation of glucosylceramide biosynthetic process (1); negative regulation of ceramide biosynthetic process (1); positive regulation of ceramide biosynthetic process (5)
Aspect: biological process
Evidence codes: IEA electronic annotation; ISS sequence or structural similarity

Genes annotated directly (1):
- PRKCD (protein kinase C delta): involved in, IEA; ISS

Genes annotated directly: involved in, IEA (4):
ORMDL1, ORMDL2, ORMDL3, PAQR4

Further genes annotated to more specific terms (6):
PLA2G6, SPHK2, SPHK1, GLTP, ENPP7, SIRT3
